Intervertebral Disc Degeneration
Homo sapiens, Enrichr library GeDiPNet 2023

Set type: genes associated with a disease
Resource: http://gedipnet.bicnirrh.res.in/

Genes (10):
- SPARC (secreted protein acidic and cysteine rich)
- HTRA1 (HtrA serine peptidase 1)
- GPC6 (glypican 6)
- SPG7 (SPG7 matrix AAA peptidase subunit, paraplegin)
- HGD (homogentisate 1,2-dioxygenase)
- SMAD3 (SMAD family member 3)
- TGFB1 (transforming growth factor beta 1)
- CSMD1 (CUB and Sushi multiple domains 1)
- PRKN (parkin RBR E3 ubiquitin protein ligase)
- LMNA (lamin A/C)
